# cocaine abuse

Organism: Caenorhabditis elegans
Source: Alliance of Genome Resources disease annotations
Evidence codes: IEA electronic annotation; IMP mutant phenotype

A substance abuse that involves the recurring use of cocaine despite negative consequences.

Associated genes (28):
- acr-3 (Acetylcholine receptor subunit beta-type acr-3): implicated via orthology, IEA based on CHRNB4 (Hsa)
- npr-11 (Putative neuropeptide Y receptor 11): implicated via orthology, IEA based on NPY1R (Hsa)
- glb-34 (Globin domain-containing protein): marker via orthology, IEA based on MB (Hsa)
- ocr-4 (Ion transport domain-containing protein): implicated via orthology, IEA based on Trpv1 (Rno)
- npr-24 (G-protein coupled receptors family 1 profile domain-containing protein): implicated via orthology, IEA based on Oprl1 (Rno)
- tph-1 (Biopterin-dependent aromatic amino acid hydroxylase family profile domain-containing protein): implicated, IMP (mg280) PMID:19536276
- acr-8 (AcetylCholine Receptor): implicated via orthology, IEA based on CHRNA5 (Hsa)
- ocr-1 (ANK_REP_REGION domain-containing protein;Ion transport domain-containing protein): implicated via orthology, IEA based on Trpv1 (Rno)
- ser-4 (G-protein coupled receptors family 1 profile domain-containing protein): marker via orthology, IEA based on Htr1a (Rno)
- glr-2 (Glutamate receptor 2): marker via orthology, IEA based on Gria1 (Rno)
- ser-2 (G-protein coupled receptors family 1 profile domain-containing protein;Tyramine receptor Ser-2): marker via orthology, IEA based on Htr1a (Rno)
- cat-1 (Major facilitator superfamily (MFS) profile domain-containing protein): implicated, IMP (e1111) PMID:22642886
- unc-63 (Acetylcholine receptor subunit alpha-type unc-63): implicated via orthology, IEA based on CHRNA5 (Hsa)
- unc-38 (Acetylcholine receptor subunit alpha-type unc-38): implicated via orthology, IEA based on CHRNA5 (Hsa); IEA based on CHRNA6 (Hsa)
- ser-1 (G-protein coupled receptors family 1 profile domain-containing protein): marker via orthology, IEA based on Htr2a (Rno) | implicated via orthology, IEA based on Htr2a (Rno), Htr2c (Rno)
- let-756 (Protein let-756): marker via orthology, IEA based on Fgf2 (Rno)
- osm-9 (Ion transport domain-containing protein): implicated via orthology, IEA based on Trpv1 (Rno)
- glr-1 (Glutamate receptor 1): marker via orthology, IEA based on Gria1 (Rno)
- mpk-1 (Mitogen-activated protein kinase mpk-1): implicated via orthology, IEA based on Mapk1 (Rno), Mapk3 (Rno)
- npr-12 (G-protein coupled receptors family 1 profile domain-containing protein): implicated via orthology, IEA based on NPY1R (Hsa)
- npr-7 (G-protein coupled receptors family 1 profile domain-containing protein): implicated via orthology, IEA based on NPY1R (Hsa)
- glr-3 (Glutamate receptor ionotropic, kainate glr-3): marker via orthology, IEA based on Gria1 (Rno)
- mod-5 (Transporter): implicated, IMP (n3314) PMID:19536276
- glb-14 (Globin domain-containing protein): marker via orthology, IEA based on MB (Hsa)
- cat-2 (Biopterin-dependent aromatic amino acid hydroxylase family profile domain-containing protein;Tyrosine 3-monooxygenase): implicated, IMP (e1112) PMID:22642886
- fkb-6 (peptidylprolyl isomerase): marker via orthology, IEA based on Fkbp5 (Rno)
- bas-1 (Aromatic-L-amino-acid decarboxylase): implicated, IMP (ad446) PMID:19536276
- mod-1 (Serotonin-gated chloride channel mod-1): implicated, IMP (ok103) PMID:19536276

Identifier: DOID:809
Synonyms: cocaine use disorder
Parent terms: is a substance abuse; is a Cocaine-Related Disorders
